Organism: Nakaseomyces glabratus CBS 138
Source: Gene Ontology annotations
Aspect: biological process
Evidence codes: IEA electronic annotation

Genes annotated directly (1):
- CAGL0G03619g: acts upstream of or within, IEA

GO term: L-glutamate transmembrane import into vacuole
The directed movement of L-glutamate into the vacuole across the vacuolar membrane.
Identifier: GO:0090515
Parent terms: is a L-glutamate transmembrane transport; is a glutamate transmembrane import into vacuole
